Organism: Homo sapiens
Source: ChEA3 tissue library, lymphatic
Content: genes co-expressed with the factor in samples of this tissue

Co-expressed genes (300):
CAPN15, KIFC2, PRR22, DUS1L, POLRMT, ATAD3B, NSMF, MAP2K2, IDUA, FBXL6, TMEM259, NCLN, ENTR1, ARFGAP1, DVL1, RFNG, ZFTRAF1, PNPLA2, SCAF1, PGAP6, AKAP8L, OGFR, ZNF579, D2HGDH, PIGQ,
VPS9D1, SELENOO, SDF4, MOGS, UBALD1, MTA1, ARHGDIA, UCN, ABHD16B, STK11, ANKRD24, ZNF787, CCNL2, TELO2, RAB11FIP3, SCRIB, MYPOP, VARS1, CALML6, BTBD2, PRKCSH, GLI4, SNRNP70, CLUH, PCED1A,
FASTK, ZNF444, ZDHHC8, RAB40C, ZNF512B, VPS4A, PILRB, SLC25A28, FIZ1, HSF1, MAP3K10, PCBP4, CACTIN, WDR5, NPEPL1, DGAT1, ANAPC2, QTRT1, MICALL2, KAT2A, MED25, PEX6, TMUB1, WIZ, TAF1C,
SLC25A1, CLCN7, CC2D1A, MIB2, STRN4, PTDSS2, PTGES2, NPIPA1, REXO1, GNPTG, NOXA1, SLC38A10, PPP1R37, C1QTNF12, ZNF513, IER5L, PARP10, RNPEP, CEBPB, GRAMD1A, UPF1, BOP1, MLLT1, SMG5, MATCAP1,
RP11-5A19.5, SH2B1, MZF1, AC138969.4, SIN3B, E4F1, HDAC10, MROH6, PRKACA, MBD3, FAM50A, RNF126, SLC2A4RG, TPRN, ANTKMT, ABHD17A, ENTPD6, CROCC, HRAS, DRD4, SLC66A2, IRAK1, SREBF1, RP4-669L17.8, INTS1,
CSNK1G2, PELP1, WDR90, ATP13A1, STX10, DHX34, FBRSL1, TAF6L, PPP2R5B, TRAPPC14, ZGLP1, INO80E, GARIN1A, ATXN7L3, MAPK8IP3, EME2, SYMPK, MCRIP2, CDC34, PHC2, INHA, GTPBP3, SPATA25, BICRA, DOHH,
RSAD1, BAG6, HSF4, LMF2, CDK10, MINK1, NRBP2, RABL6, ASPSCR1, LMF1, CYBA, SLC17A9, ZNF768, AP3D1, KYAT1, LZTR1, HGH1, TMEM129, ABHD8, IRF2BP1, C8orf82, PHRF1, TGFBR3L, U2AF2, ZNF703,
MFSD12, SF3A2, INTS11, VXN, TRAP1, KLF16, NAGLU, KLHL17, NPDC1, SSBP4, CSNK1E, CPTP, NACC1, ANO8, YJU2B, ENGASE, SLC12A7, TSR3, CTU2, FAM174C, LRP5L, CPSF1, ADAMTS13, INF2, GTPBP6,
DLST, TSC22D4, ZNF837, NISCH, ULK1, ATAD3A, IGSF8, SLC25A29, GRAMD4, SOX12, ATG4D, HSD17B3, PPP1R16A, SH3BP5L, VARS2, CSNK1D, RER1, SLC45A1, NLGN2, DPP7, PIERCE1, FAM167B, DDX51, SIX5, RUSF1,
TMEM198, NAT2, H6PD, RRP12, CENPB, SHARPIN, MAN2C1, GIGYF1, FLYWCH1, NPLOC4, SPG7, KRT7, MAP3K11, RHOT2, FO538757.1, ECI1, WFIKKN1, TRMT1, PUS1, B3GAT3, DEXI, KMT2B, ATP5F1D, MRPL41, INAFM1,
FAM229A, AP5Z1, MAFK, ENDOG, FHIP2B, SPOUT1, CTBP1, BCL3, CTD-3030D20.1, ANKS3, ESRRA, WASH7P, PGP, TEKT4P2, ICAM5, LONP1, PAK4, ACAA1, ANGPTL4, FAM20C, ASPHD1, WASH6P, ADAT3, SH3GLB2, CDK5RAP3,
BTBD6, REPIN1, SLC9A3, KHSRP, LCAT, ABCB8, GRB14, FAM3A, DCAF15, MGAT4B, SDCBP2, PLEKHM2, SHFL, NELFB, NECAB3, PPP6R2, ZNF692, TAF10, NAGPA, KNDC1, MIDN, PACS2, RAB11B, FBXL21P, SCX

Transcription factor: ZNF598 (zinc finger protein 598, E3 ubiquitin ligase)
